Disease: spinocerebellar ataxia type 40
Species: Homo sapiens
Database: GenCC gene-disease validity submissions
Identifier: MONDO:0014475

Genes (2):
- CCDC8 (coiled-coil domain containing 8 subunit of 3M complex): limited (autosomal dominant, Illumina) PMID:25062847 PMID:30398676
- CCDC88C (coiled-coil and HOOK domain protein 88C): limited (autosomal dominant, Ambry Genetics); moderate (autosomal dominant, Genomics England PanelApp); limited (autosomal dominant, Labcorp Genetics (formerly Invitae)) PMID:25062847 PMID:30398676; supportive (autosomal dominant, Orphanet) PMID:25062847
